Phenotype: increased circulating lipase level
Species: Mus musculus
Database: Mouse Genome Informatics, Mammalian Phenotype annotations of single-gene genotypes
Description: elevated blood level of lipase in the blood, in particular the serum
Identifier: MP:0011886
Parent terms: is a abnormal circulating lipase level; is a increased circulating enzyme level

Genes whose perturbation gives this phenotype (29):
- Cant1 (calcium activated nucleotidase 1): Cant1<tm1b(EUCOMM)Hmgu>/Cant1<+>
- Capn12 (calpain 12): Capn12<tm1b(EUCOMM)Hmgu>/Capn12<tm1b(EUCOMM)Hmgu>
- Ccpg1 (cell cycle progression 1): Ccpg1<tm1b(EUCOMM)Hmgu>/Ccpg1<tm1b(EUCOMM)Hmgu>
- Cenpe (centromere protein E): Cenpe<tm1b(EUCOMM)Hmgu>/Cenpe<+>
- Chaf1b (chromatin assembly factor 1, subunit B): Chaf1b<tm1b(EUCOMM)Hmgu>/Chaf1b<+>
- Dennd6b (DENN domain containing 6B): Dennd6b<em1(IMPC)Hmgu>/Dennd6b<em1(IMPC)Hmgu>
- Foxd2 (forkhead box D2): Foxd2<em1(IMPC)Hmgu>/Foxd2<+>
- Gins2 (GINS complex subunit 2): Gins2<tm1b(EUCOMM)Wtsi>/Gins2<+>
- Il4i1 (interleukin 4 induced 1): Il4i1<tm1b(EUCOMM)Wtsi>/Il4i1<+>
- Mipol1 (mirror-image polydactyly 1): Mipol1<tm1b(EUCOMM)Hmgu>/Mipol1<tm1b(EUCOMM)Hmgu>
- Mug1 (murinoglobulin 1): Mug1<tm1Vln>/Mug1<tm1Vln> PMID:10487856
- Ndufs1 (NADH:ubiquinone oxidoreductase core subunit S1): Ndufs1<tm1b(EUCOMM)Hmgu>/Ndufs1<+>
- Neto2 (neuropilin (NRP) and tolloid (TLL)-like 2): Neto2<em1(IMPC)Hmgu>/Neto2<em1(IMPC)Hmgu>
- Oma1 (OMA1 zinc metallopeptidase): Oma1<em1(IMPC)Hmgu>/Oma1<em1(IMPC)Hmgu>
- Pacs1 (phosphofurin acidic cluster sorting protein 1): Pacs1<em1(IMPC)Hmgu>/Pacs1<+>
- Pax5 (paired box 5): Pax5<tm1b(EUCOMM)Wtsi>/Pax5<+>
- Pcdhgb2 (protocadherin gamma subfamily B, 2): Pcdhgb2<em1(IMPC)Hmgu>/Pcdhgb2<em1(IMPC)Hmgu>
- Pcsk9 (proprotein convertase subtilisin/kexin type 9): Pcsk9<tm2b(EUCOMM)Hmgu>/Pcsk9<tm2b(EUCOMM)Hmgu>
- Plekhh1 (pleckstrin homology, MyTH4 and FERM domain containing H1): Plekhh1<tm1.1(KOMP)Mbp>/Plekhh1<tm1.1(KOMP)Mbp>
- Pzp2 (PZP alpha-2-macroglobulin like 2): Pzp<tm1Vln>/Pzp<tm1Vln> PMID:10487856
- Rabgap1 (RAB GTPase activating protein 1): Rabgap1<tm1b(EUCOMM)Hmgu>/Rabgap1<tm1b(EUCOMM)Hmgu>
- Rxfp2 (relaxin/insulin-like family peptide receptor 2): Rxfp2<tm1b(EUCOMM)Wtsi>/Rxfp2<tm1b(EUCOMM)Wtsi>
- Sgip1 (SH3-domain GRB2-like (endophilin) interacting protein 1): Sgip1<tm1b(EUCOMM)Hmgu>/Sgip1<+>
- Slc40a1 (solute carrier family 40 (iron-regulated transporter), member 1): Slc40a1<tm1.1Mmfe>/Slc40a1<tm1.1Mmfe> PMID:25100063; Slc40a1<tm1.1Mmfe>/Slc40a1<+> PMID:25100063
- Slc6a15 (solute carrier family 6 (neurotransmitter transporter), member 15): Slc6a15<em1(IMPC)Hmgu>/Slc6a15<em1(IMPC)Hmgu>
- Vgll4 (vestigial like family member 4): Vgll4<tm1b(EUCOMM)Hmgu>/Vgll4<+>
- Vps13c (vacuolar protein sorting 13C): Vps13c<tm1b(EUCOMM)Hmgu>/Vps13c<tm1b(EUCOMM)Hmgu>
- Yae1d1 (Yae1 domain containing 1): Yae1d1<tm1b(EUCOMM)Hmgu>/Yae1d1<+>
- Zc3h12a (zinc finger CCCH type containing 12A): Zc3h12a<tm1b(EUCOMM)Hmgu>/Zc3h12a<+>
